GO term: cellular response to jasmonic acid stimulus
Species: Homo sapiens
Database: Gene Ontology annotations
Description: Any process that results in a change in state or activity of a cell (in terms of movement, secretion, enzyme production, gene expression, etc.) as a result of a jasmonic acid stimulus.
Identifier: GO:0071395
Parent terms: is a response to jasmonic acid; is a cellular response to hormone stimulus; is a cellular response to fatty acid
Aspect: biological process
Evidence codes: IDA direct assay

Genes annotated directly (4):
- AKR1C2 (aldo-keto reductase family 1 member C2): involved in, IDA PMID:19487289
- AKR1C4 (aldo-keto reductase family 1 member C4): involved in, IDA PMID:19487289
- AKR1C1 (aldo-keto reductase family 1 member C1): involved in, IDA PMID:19487289
- AKR1C3 (aldo-keto reductase family 1 member C3): involved in, IDA PMID:19487289
